16317158-Table3
Homo sapiens, Enrichr library GeneSigDB

Study: PMID:16317158
Set type: gene signatures transcribed from tables of published papers
Resource: https://pubmed.ncbi.nlm.nih.gov/22110038/

Genes (9):
AKR1C1, AKR1C2, AKR1C3, BMP6, CA9, CCN4, GSTK1, PPARA, TGFB1
